# Hyperemia

Organism: Homo sapiens
Source: Harmonizome dataset HuGE Navigator Gene-Phenotype Associations
Set type: phenotype
Association: gene-phenotype associations by automated GWAS curation
Measurement: genetic association by text-mining

The presence of an increased amount of blood in a body part or an organ leading to congestion or engorgement of blood vessels. Hyperemia can be due to increase of blood flow into the area (active or arterial), or due to obstruction of outflow of blood from the area (passive or venous).. The presence of an increased amount of blood in a part or organ; engorgement. (Experimental Factor Ontology, EFO_0003822)

Genes (7):
CYBA PON1 LIPC AMPD1 NOS3 GNB3 ADA
